Curated Gene Ontology annotations of one organism
Evidence codes: ISS sequence or structural similarity

mitochondrial inner membrane (cellular component, GO:0005743)
- MT-CYB (Cytochrome b): located in, ISS

Organism: Liasis mackloti savuensis
